GO term: regulation of cilium beat frequency
Species: Sus scrofa
Database: Gene Ontology annotations
Description: Any process that modulates the frequency of cilium movement, the directed, self-propelled movement of a cilium.
Identifier: GO:0003356
Synonyms: regulation of microtubule-based flagellum beat frequency
Parent terms: is a regulation of cilium movement
Child terms with annotated genes: regulation of cilium beat frequency involved in ciliary motility (6)
Aspect: biological process
Evidence codes: IBA biological aspect of ancestor; IEA electronic annotation

Genes annotated directly (4):
- CFAP43 (cilia and flagella associated protein 43): involved in, IEA
- DNAAF1 (dynein axonemal assembly factor 1): involved in, IEA
- CFAP206 (cilia and flagella associated protein 206): involved in, IBA; IEA
- CCDC40 (coiled-coil domain 40 molecular ruler complex subunit): involved in, IEA

Further genes annotated to more specific terms (6):
- BBS1 (Bardet-Biedl syndrome 1)
- CATSPER1 (cation channel sperm associated 1)
- CFAP20 (cilia and flagella associated protein 20)
- GAS2L2 (growth arrest specific 2 like 2)
- MKKS (MKKS centrosomal shuttling protein)
- TTLL6 (tubulin tyrosine ligase like 6)
